Structure: A1-7 ventral longitudinal muscle 1
Species: Drosophila melanogaster
Database: Alliance of Genome Resources curated wild-type expression
Description: The dorsal-most ventral longitudinal muscle of embryonic/larval abdominal segments 1-7.
Identifier: FBbt:00058430
Synonyms: A1-7 pl1; A1-7 pleural longitudinal 1; A1-7 VL1
Parent terms: is a A1-7 ventral longitudinal muscle; is a ventral longitudinal muscle 1
Child terms with annotated genes: muscle cell of A1-7 ventral longitudinal muscle 1 (12); abdominal 1 ventral longitudinal muscle 1 (1); abdominal 2 ventral longitudinal muscle 1 (1); abdominal 7 ventral longitudinal muscle 1 (1)

Genes expressed here (1):
- dpr10 (defective proboscis extension response 10): (embryonic stage 17, in situ reporter) PMID:30714906; (embryonic stage 16, in situ reporter) PMID:30714906

Further genes annotated to more specific terms (12):
- nau (nautilus)
- ago (archipelago)
- NT1 (Neurotrophin 1)
- tey (teyrha-meyrha)
- spz5 (spatzle 5)
- side-VI (sidestep VI)
- mtSSB (mitochondrial single stranded DNA-binding protein)
- Tl (Toll)
- caps (capricious)
- CaMKII (Calcium/calmodulin-dependent protein kinase II)
- Ip6k (Inositol hexakisphosphate kinase)
- ko (knockout)
